Colon_Deacu04_39genes
Homo sapiens, GeneSigDB

Supplementary Table 1: Genes underexpressed in wt-ACVR2-transfected cells grouped  according to their biological function Fold Change is the average of the relative expression ratios for the three wt-ACVR2-transfectants
to the reference probe divided by the average of the relative expression ratios for the three vector
control transfectants to the reference probe.

Tissue: Colon
Study organism: Human
Platform: Custom cDNA Array
Source paper: PMID 15520171, SuppTable11

Genes (38):
- PNPLA4 (patatin like domain 4, phospholipase and triacylglycerol lipase)
- AP2B1 (adaptor related protein complex 2 subunit beta 1)
- ECI2 (enoyl-CoA delta isomerase 2)
- ACTR1A (actin related protein 1A)
- PRDX3 (peroxiredoxin 3)
- UQCR11 (ubiquinol-cytochrome c reductase, complex III subunit XI)
- YWHAQ (tyrosine 3-monooxygenase/tryptophan 5-monooxygenase activation protein theta)
- BCKDHA (branched chain keto acid dehydrogenase E1 subunit alpha)
- MAP2K5 (mitogen-activated protein kinase kinase 5)
- BIRC5 (baculoviral IAP repeat containing 5)
- GSTM3 (glutathione S-transferase mu 3)
- RPSA (ribosomal protein SA)
- PRDX2 (peroxiredoxin 2)
- CAPZA2 (capping actin protein of muscle Z-line subunit alpha 2)
- PCBP2 (poly(rC) binding protein 2)
- BDH1 (3-hydroxybutyrate dehydrogenase 1)
- SLC16A5 (solute carrier family 16 member 5)
- MAPK13 (mitogen-activated protein kinase 13)
- HUWE1 (HECT, UBA and WWE domain containing E3 ubiquitin protein ligase 1)
- ARL4C (ARF like GTPase 4C)
- RRM2 (ribonucleotide reductase regulatory subunit M2)
- ATXN10 (ataxin 10)
- SEPHS1 (selenophosphate synthetase 1)
- MRPS27 (mitochondrial ribosomal protein S27)
- ARPC4 (actin related protein 2/3 complex subunit 4)
- CA9 (carbonic anhydrase 9)
- ARL3 (ARF like GTPase 3)
- VIL1 (villin 1)
- ITM2A (integral membrane protein 2A)
- ENO1 (enolase 1)
- RPS27A (ribosomal protein S27a)
- MAPK3 (mitogen-activated protein kinase 3)
- HDAC3 (histone deacetylase 3)
- ALDOA (aldolase, fructose-bisphosphate A)
- LDHA (lactate dehydrogenase A)
- ASL (argininosuccinate lyase)
- SLC25A5 (solute carrier family 25 member 5)
- SERPINB1 (serpin family B member 1)
